FUBP1 (far upstream element binding protein 1)
Homo sapiens, TFLink, small- and large-scale evidence

Targets (2):
CDKN1A MYC
